ccl20
Homo sapiens, Harmonizome dataset GeneRIF Biological Term Annotations

chemokine (C-C motif) ligand 20. This antimicrobial gene belongs to the subfamily of small cytokine CC genes. Cytokines are a family of secreted proteins involved in immunoregulatory and inflammatory processes. The CC cytokines are proteins characterized by two adjacent cysteines. The protein encoded by this gene displays chemotactic activity for lymphocytes and can repress proliferation of myeloid progenitors. Two transcript variants encoding different isoforms have been found for this gene. [provided by RefSeq, Sep 2014] (NCBI Entrez Gene Database, 6364)

Set type: biological term
Association: gene-biological term associations from literature-supported statements describing functions of genes
Measurement: association by literature curation

Genes (56):
ADAM17 ATF6 CARD10 CCL17 CCL19 CCL2 CCL20 CCL22 CCL27 CCL4 CCR10 CCR6 CEBPB CTSB CTSD CXCL10 CXCL8 CXCR3 CXCR4 EGFR ENO1 F2RL1 ICAM1 IL12RB2 IL17A
IL17RA IL17RC IL1A IL1B IL22 IL23R IL6 IL9 MIR21 MMP9 MUC5AC OAS1 ORMDL3 P2RX7 PI16 PIAS4 PLG PTGFR SPP1 SYK TGFB1 TLR10 TNF TNFRSF10A TNFRSF10B
TNFRSF4 TRAF3IP2 TRAF6 TRIM32 TSLP YWHAQ
